manganese ion homeostasis (GO:0055071)
Saccharomyces cerevisiae, YeastEnrichr library GO Biological Process 2018

Set type: genes annotated to a Gene Ontology biological process

Genes (9):
SMF2, MAM3, PMR1, SPF1, SMF1, GDT1, ATX2, PER1, CCC1
